Phenotype: focal hair loss in head/neck region
Species: Mus musculus
Database: Mouse Genome Informatics, Mammalian Phenotype annotations of single-gene genotypes
Description: focal absence of hair in the head and/or neck region, in those areas where hair is normally expected, resulting in visible patches of skin and uneven spots of hair growth on the body
Identifier: MP:0013116
Parent terms: is a focal hair loss

Genes whose perturbation gives this phenotype (2):
- Cidea (cell death-inducing DNA fragmentation factor, alpha subunit-like effector A): Cidea<tm1Pli>/Cidea<tm1Pli> PMID:24636991
- Dsg4 (desmoglein 4): Dsg4<m1Btlr>/Dsg4<m1Btlr>
